Organism: Mus musculus
Source: MSigDB 2026.2.Mm, Mammalian Phenotype Ontology

Members (6):
- Ctnnb1 (catenin beta 1)
- Fgf10 (fibroblast growth factor 10)
- Krt17 (keratin 17)
- Pkp3 (plakophilin 3)
- Sgk3 (serum/glucocorticoid regulated kinase 3)
- Zmpste24 (zinc metallopeptidase, STE24)

Set: MP_INCREASED_HAIR_FOLLICLE_APOPTOSIS
greater than expected levels of programmed cell death of cells in the epidermis from which the hair shaft develops
Exact source: MP:0011195
